# rai1

Organism: Homo sapiens
Source: Harmonizome dataset GeneRIF Biological Term Annotations
Set type: biological term
Association: gene-biological term associations from literature-supported statements describing functions of genes
Measurement: association by literature curation

retinoic acid induced 1. This gene is located within the Smith-Magenis syndrome region on chromosome 17. It is highly similar to its mouse counterpart and is expressed at high levels mainly in neuronal tissues. The protein encoded by this gene includes a polymorphic polyglutamine tract in the N-terminal domain. Expression of the mouse counterpart in neurons is induced by retinoic acid. This gene is associated with both the severity of the phenotype and the response to medication in schizophrenic patients. [provided by RefSeq, Jul 2008] (NCBI Entrez Gene Database, 10743)

Genes (5):
RARRES1 BDNF TCF20 RAI1 CLOCK
